PD212540
Homo sapiens, Probes & Drugs

Targets (13):
- CYP1A2 (cytochrome P450 family 1 subfamily A member 2): biochemical pActivity 4.9
- FFP: biochemical pActivity 4.25
- HTT (huntingtin): biochemical pActivity 5.4
- ALOX12 (arachidonate 12-lipoxygenase, 12S type): biochemical pActivity 5.05
- RORC (RAR related orphan receptor C): biochemical pActivity 5.05
- CYP2C19 (cytochrome P450 family 2 subfamily C member 19): biochemical pActivity 5.0
- CYP3A4 (cytochrome P450 family 3 subfamily A member 4): biochemical pActivity 4.7
- TGR: biochemical pActivity 5.05
- FTL (ferritin light chain): biochemical pActivity 4.8
- MAPT (microtubule associated protein tau): biochemical pActivity 4.8
- CYP2C9 (cytochrome P450 family 2 subfamily C member 9): biochemical pActivity 5.05
- L3MBTL1 (L3MBTL histone methyl-lysine binding protein 1): biochemical pActivity 4.5
- ALDH1A1 (aldehyde dehydrogenase 1 family member A1): biochemical pActivity 4.7
